microRNA set: long-term synaptic potentiation (GO:0060291)
Species: Homo sapiens
Database: miEAA, GO Annotations indirect mature

microRNAs (395):
hsa-miR-6792-3p, hsa-miR-192-3p, hsa-miR-4716-3p, hsa-miR-494-3p, hsa-miR-298, hsa-miR-7704, hsa-miR-4267, hsa-miR-4789-5p, hsa-miR-6742-5p, hsa-miR-5010-3p, hsa-miR-642b-3p, hsa-miR-1307-3p, hsa-miR-4710, hsa-miR-1229-3p, hsa-miR-1199-5p, hsa-miR-8076, hsa-miR-3915, hsa-miR-5010-5p, hsa-miR-6751-3p, hsa-miR-6769b-5p, hsa-miR-146b-5p, hsa-miR-216a-5p, hsa-miR-373-5p, hsa-miR-6730-3p, hsa-miR-506-5p,
hsa-miR-4284, hsa-miR-1180-5p, hsa-miR-221-5p, hsa-miR-130b-5p, hsa-miR-128-3p, hsa-miR-6749-3p, hsa-miR-92b-3p, hsa-miR-6812-5p, hsa-miR-6746-5p, hsa-miR-548g-5p, hsa-miR-126-3p, hsa-miR-20b-5p, hsa-miR-26b-5p, hsa-miR-3925-5p, hsa-miR-6769a-5p, hsa-miR-4478, hsa-miR-1183, hsa-miR-6732-5p, hsa-miR-4525, hsa-miR-3665, hsa-miR-3667-5p, hsa-miR-3617-3p, hsa-miR-136-5p, hsa-miR-378a-5p, hsa-miR-6858-3p,
hsa-miR-619-5p, hsa-miR-765, hsa-miR-548aq-3p, hsa-miR-4762-3p, hsa-miR-19b-3p, hsa-miR-1468-3p, hsa-miR-1912-3p, hsa-miR-6817-3p, hsa-miR-6506-5p, hsa-miR-17-3p, hsa-miR-4252, hsa-miR-3142, hsa-miR-485-5p, hsa-miR-501-5p, hsa-miR-1246, hsa-miR-2861, hsa-miR-5590-3p, hsa-miR-8074, hsa-miR-4651, hsa-miR-196a-5p, hsa-miR-373-3p, hsa-miR-939-3p, hsa-miR-940, hsa-miR-129-1-3p, hsa-miR-3929,
hsa-miR-106a-5p, hsa-miR-25-3p, hsa-miR-198, hsa-miR-302e, hsa-miR-6807-5p, hsa-miR-4691-5p, hsa-miR-4768-3p, hsa-miR-363-5p, hsa-miR-3614-3p, hsa-miR-548q, hsa-miR-1289, hsa-miR-3160-5p, hsa-miR-16-5p, hsa-miR-4750-3p, hsa-miR-3646, hsa-miR-5690, hsa-miR-618, hsa-miR-4769-3p, hsa-miR-3662, hsa-miR-515-5p, hsa-miR-6861-5p, hsa-miR-30b-5p, hsa-miR-3116, hsa-miR-6083, hsa-miR-8073,
hsa-miR-3183, hsa-miR-615-3p, hsa-miR-6873-3p, hsa-miR-1277-5p, hsa-miR-4722-5p, hsa-miR-30a-3p, hsa-miR-4645-5p, hsa-miR-3130-3p, hsa-miR-3130-5p, hsa-miR-4753-3p, hsa-miR-371b-5p, hsa-miR-5588-3p, hsa-miR-224-5p, hsa-miR-5196-3p, hsa-miR-329-3p, hsa-miR-302c-3p, hsa-miR-7110-3p, hsa-miR-520c-3p, hsa-miR-761, hsa-miR-548x-5p, hsa-miR-3187-3p, hsa-miR-873-5p, hsa-miR-4469, hsa-miR-520a-5p, hsa-miR-4763-5p,
hsa-miR-4282, hsa-miR-7515, hsa-miR-4692, hsa-miR-6767-3p, hsa-miR-4505, hsa-miR-670-3p, hsa-miR-5089-5p, hsa-miR-206, hsa-miR-3195, hsa-miR-1179, hsa-miR-6771-5p, hsa-miR-6794-5p, hsa-miR-6819-5p, hsa-miR-6748-5p, hsa-miR-152-5p, hsa-miR-362-3p, hsa-miR-30a-5p, hsa-miR-6890-5p, hsa-miR-6887-3p, hsa-miR-4467, hsa-miR-7106-3p, hsa-miR-19a-3p, hsa-miR-93-5p, hsa-miR-519d-5p, hsa-miR-4768-5p,
hsa-miR-5695, hsa-miR-4784, hsa-miR-30d-3p, hsa-miR-675-5p, hsa-miR-106b-5p, hsa-miR-609, hsa-miR-6756-3p, hsa-miR-4673, hsa-miR-218-5p, hsa-miR-2467-5p, hsa-miR-3127-3p, hsa-miR-1228-3p, hsa-miR-526b-3p, hsa-miR-513a-5p, hsa-miR-30e-3p, hsa-miR-548c-3p, hsa-miR-6752-5p, hsa-miR-6808-5p, hsa-miR-6499-5p, hsa-miR-135a-5p, hsa-miR-4455, hsa-miR-6772-5p, hsa-miR-3924, hsa-miR-6891-5p, hsa-miR-1185-5p,
hsa-miR-6842-5p, hsa-miR-342-5p, hsa-miR-6800-3p, hsa-miR-4433b-5p, hsa-miR-582-3p, hsa-miR-214-3p, hsa-miR-34a-5p, hsa-miR-3134, hsa-miR-302b-3p, hsa-miR-128-1-5p, hsa-miR-6731-5p, hsa-miR-4490, hsa-miR-32-5p, hsa-miR-548am-3p, hsa-miR-22-3p, hsa-miR-4766-5p, hsa-miR-4529-5p, hsa-miR-922, hsa-miR-6769a-3p, hsa-miR-4314, hsa-miR-92a-3p, hsa-miR-29a-5p, hsa-miR-134-3p, hsa-miR-6770-5p, hsa-miR-8064,
hsa-miR-411-5p, hsa-miR-155-5p, hsa-miR-129-2-3p, hsa-miR-7108-5p, hsa-miR-4328, hsa-miR-6769b-3p, hsa-miR-3914, hsa-miR-548ah-3p, hsa-miR-511-3p, hsa-miR-6515-3p, hsa-miR-520d-3p, hsa-miR-6849-3p, hsa-miR-4667-3p, hsa-miR-4774-5p, hsa-miR-615-5p, hsa-miR-665, hsa-miR-548f-5p, hsa-miR-302a-3p, hsa-miR-6514-3p, hsa-miR-7114-5p, hsa-miR-519e-5p, hsa-miR-6847-5p, hsa-miR-455-5p, hsa-miR-4466, hsa-miR-200c-3p,
hsa-miR-5589-5p, hsa-miR-4482-5p, hsa-miR-5684, hsa-miR-25-5p, hsa-miR-495-3p, hsa-miR-3154, hsa-miR-4668-3p, hsa-miR-6893-5p, hsa-miR-3613-3p, hsa-miR-5011-5p, hsa-miR-520a-3p, hsa-miR-2355-5p, hsa-miR-125b-5p, hsa-miR-7977, hsa-miR-4435, hsa-miR-6811-3p, hsa-miR-6867-5p, hsa-miR-5581-5p, hsa-miR-6745, hsa-miR-484, hsa-miR-938, hsa-miR-4257, hsa-miR-7110-5p, hsa-miR-3163, hsa-miR-6832-5p,
hsa-miR-6756-5p, hsa-miR-3928-3p, hsa-miR-92a-2-5p, hsa-miR-8085, hsa-miR-616-5p, hsa-miR-5589-3p, hsa-miR-7153-5p, hsa-miR-190a-3p, hsa-miR-3123, hsa-miR-4743-5p, hsa-miR-3691-3p, hsa-miR-1265, hsa-miR-1304-3p, hsa-miR-4514, hsa-miR-4787-5p, hsa-miR-590-3p, hsa-miR-5688, hsa-miR-455-3p, hsa-miR-7114-3p, hsa-miR-6795-3p, hsa-miR-4433a-5p, hsa-miR-6833-3p, hsa-miR-676-5p, hsa-miR-302d-3p, hsa-miR-216b-5p,
hsa-miR-657, hsa-miR-1470, hsa-miR-98-5p, hsa-miR-663b, hsa-miR-372-3p, hsa-miR-661, hsa-miR-21-5p, hsa-miR-296-3p, hsa-miR-583, hsa-miR-4646-3p, hsa-miR-6747-5p, hsa-miR-5787, hsa-miR-6077, hsa-miR-20a-5p, hsa-miR-214-5p, hsa-miR-5186, hsa-miR-889-5p, hsa-miR-6781-5p, hsa-miR-1295b-5p, hsa-miR-567, hsa-miR-6768-5p, hsa-miR-142-5p, hsa-miR-6776-5p, hsa-miR-6502-3p, hsa-miR-5000-5p,
hsa-miR-3150b-3p, hsa-let-7e-5p, hsa-miR-1245b-5p, hsa-miR-3141, hsa-miR-548ae-3p, hsa-miR-205-3p, hsa-miR-3960, hsa-miR-548aj-3p, hsa-miR-3074-3p, hsa-miR-4320, hsa-miR-520b-3p, hsa-miR-5008-5p, hsa-miR-5189-3p, hsa-miR-8072, hsa-miR-512-3p, hsa-miR-17-5p, hsa-miR-3184-3p, hsa-miR-125a-3p, hsa-miR-6868-5p, hsa-miR-4664-5p, hsa-miR-6847-3p, hsa-miR-6778-3p, hsa-miR-3679-5p, hsa-miR-410-3p, hsa-miR-525-5p,
hsa-miR-23b-3p, hsa-miR-4291, hsa-miR-6804-5p, hsa-miR-2116-3p, hsa-miR-5699-5p, hsa-miR-6806-5p, hsa-miR-1827, hsa-miR-4474-5p, hsa-miR-3178, hsa-miR-3922-5p, hsa-miR-1276, hsa-miR-548aj-5p, hsa-miR-3941, hsa-miR-3619-5p, hsa-miR-6894-3p, hsa-miR-500a-5p, hsa-miR-548x-3p, hsa-miR-520e-3p, hsa-miR-608, hsa-miR-4433a-3p, hsa-miR-6840-3p, hsa-miR-874-5p, hsa-miR-335-5p, hsa-miR-519d-3p, hsa-miR-128-2-5p,
hsa-miR-6793-5p, hsa-miR-150-5p, hsa-miR-297, hsa-miR-520g-3p, hsa-miR-8485, hsa-miR-759, hsa-miR-27b-3p, hsa-miR-644a, hsa-miR-603, hsa-miR-185-5p, hsa-miR-548j-3p, hsa-miR-4736, hsa-miR-148a-5p, hsa-miR-495-5p, hsa-miR-4731-5p, hsa-miR-4723-3p, hsa-miR-4297, hsa-miR-6884-5p, hsa-miR-340-5p, hsa-miR-7-5p, hsa-miR-517c-3p, hsa-miR-4670-5p, hsa-miR-646, hsa-miR-186-3p, hsa-miR-4672,
hsa-miR-483-3p, hsa-miR-24-3p, hsa-miR-642a-3p, hsa-miR-4303, hsa-let-7b-5p, hsa-miR-6737-5p, hsa-miR-520h, hsa-miR-135b-5p, hsa-miR-3180-5p, hsa-miR-6124, hsa-miR-223-5p, hsa-miR-517a-3p, hsa-miR-6766-5p, hsa-miR-4775, hsa-miR-1-3p, hsa-miR-146a-5p, hsa-miR-4779, hsa-miR-532-3p, hsa-miR-3190-3p, hsa-miR-548aw
